# mitotic metaphase chromosome alignment

Organism: Canis lupus familiaris
Source: Gene Ontology annotations
Aspect: biological process
Evidence codes: IBA biological aspect of ancestor; IEA electronic annotation; ISS sequence or structural similarity

A chromosome localization process whereby chromosomes are positioned in a specific order and orientation at the metaphase plate (spindle equator), during mitotic chromosome segregation. This alignment ensures that each daughter cell will receive the correct number of chromosomes during cell division.

Genes annotated directly (1):
- CCDC66 (coiled-coil domain containing 66): involved in, IEA; ISS

Genes annotated directly: involved in, IEA (23):
CDCA5, CHMP1A, KIF22, CENPE, KIF18A, NUDC, RAB11A, EML4, SKA3, CHMP7, NUP62, VPS4A, CHMP2A, CHMP4C, ZW10, PIBF1, CHMP4A, CHMP3, KIFC1, KIF2C, RRS1, CHMP2B, KIF14

Genes annotated directly: involved in, IBA; IEA (4):
- ANKRD53 (ankyrin repeat domain 53)
- CDCA8 (cell division cycle associated 8)
- PSRC1 (proline and serine rich coiled-coil 1)
- SPDL1 (spindle apparatus coiled-coil protein 1)

Genes annotated directly: involved in, IBA (8):
- A0A8I3MVX6
- A0A8I3NMS6
- A0A8I3PB01
- A0A8I3PE27
- CCNB1 (cyclin B1)
- CENPA (centromere protein A)
- LOC487020 (G2/mitotic-specific cyclin-B1-like)
- LOC612779 (histone H3.3A-like)

Further genes annotated to more specific terms (5):
CENPC CHAMP1 MAD1L1 NDC80 NUF2

Identifier: GO:0007080
Parent terms: is a metaphase chromosome alignment; is a mitotic cell cycle process; part of mitotic sister chromatid segregation
Child terms with annotated genes: attachment of mitotic spindle microtubules to kinetochore (8); microtubule plus-end directed mitotic chromosome migration (1)
